Organism: Homo sapiens
Source: Probes & Drugs

Targets (4):
- ALK (ALK receptor tyrosine kinase): biochemical pActivity 6.47
- GRK2 (G protein-coupled receptor kinase 2): inhibitor; biochemical pActivity 6.34
- GRK5 (G protein-coupled receptor kinase 5): inhibitor; biochemical pActivity 7.23
- MET (MET proto-oncogene, receptor tyrosine kinase): inhibitor; biochemical pActivity 8.1

Compound: PMID24210504C1o
